Organism: Rattus norvegicus
Source: miEAA, miRWalk GO mature

microRNAs (34):
- rno-miR-125a-5p
- rno-miR-222-3p
- rno-miR-30a-5p
- rno-miR-376b-5p
- rno-miR-15b-5p
- rno-miR-30b-5p
- rno-miR-190a-5p
- rno-miR-29b-3p
- rno-miR-290
- rno-let-7d-5p
- rno-miR-132-3p
- rno-miR-15a-5p
- rno-miR-92a-3p
- rno-miR-145-5p
- rno-miR-292-5p
- rno-miR-134-5p
- rno-miR-221-3p
- rno-miR-322-5p
- rno-miR-18a-5p
- rno-miR-23a-3p
- rno-miR-30c-5p
- rno-let-7a-5p
- rno-miR-494-3p
- rno-miR-133a-3p
- rno-miR-30e-5p
- rno-miR-16-5p
- rno-miR-30d-5p
- rno-miR-208a-3p
- rno-miR-338-3p
- rno-miR-383-5p
- rno-miR-664-3p
- rno-miR-21-5p
- rno-miR-1-3p
- rno-miR-124-3p

microRNA set: GO0042493 response to drug
